Organism: Homo sapiens
Source: DisGeNET, curated associations
Class: Disease or Syndrome

Associated genes (4):
- WRN (WRN RecQ like helicase): score 0.40; CTD; 1 papers
- KL (klotho): score 0.40; CTD; 2 papers
- ERCC6 (ERCC excision repair 6, chromatin remodeling factor): score 0.33; CTD; 1 papers
- APP (amyloid beta precursor protein): score 0.30; CTD; 1 papers

Disease: Premature aging syndrome
UMLS: C0231341
